tetrapyrrole biosynthesis
Homo sapiens, Biocyc, Enrichment Map gene sets

Identifier: PWY-5189

Genes (5):
- ALAD (aminolevulinate dehydratase)
- HMBS (hydroxymethylbilane synthase)
- ALAS1 (5'-aminolevulinate synthase 1)
- ALAS2 (5'-aminolevulinate synthase 2)
- UROS (uroporphyrinogen III synthase)
